GO term: Atg8-family conjugating enzyme activity
Species: Mus musculus
Database: Gene Ontology annotations
Description: Isoenergetic transfer of an Atg8 family modifier from one protein to a phosphatidylethanolamine or phosphatidylserine on a membrane, via the reaction X-Atg8 + Y = Y-Atg8 + X.
Identifier: GO:0141046
Synonyms: APG8 conjugating enzyme activity; Atg8-like conjugating activity
Parent terms: is a ubiquitin-like protein conjugating enzyme activity
Aspect: molecular function
Evidence codes: IBA biological aspect of ancestor; IEA electronic annotation; ISO sequence orthology; ISS sequence or structural similarity

Genes annotated directly (1):
- Atg3 (autophagy related 3): enables, ISS; IBA; ISO; IEA
